# atrioventricular valve development

Organism: Rattus norvegicus
Source: Gene Ontology annotations
Aspect: biological process
Evidence codes: IEA electronic annotation; ISO sequence orthology

The progression of the atrioventricular valve over time, from its formation to the mature structure.

Genes annotated directly (6):
- Hey2 (hes-related family bHLH transcription factor with YRPW motif 2): acts upstream of or within, ISO
- Pitx2 (paired-like homeodomain 2): acts upstream of or within, ISO
- Tbx20 (T-box transcription factor 20): involved in, IEA; ISO
- Aplnr (apelin receptor): involved in, IEA; ISO
- Lrp1 (LDL receptor related protein 1): acts upstream of or within, ISO
- Bmpr1a (bone morphogenetic protein receptor type 1A): involved in, IEA; ISO

Further genes annotated to more specific terms (28):
Tbx5, Olfm1, Smad6, Notch1, Bmp2, Naglu, Tgfb2, Gata4, Bmpr2, Zfpm1, Acvr1, Tgfbr2, Axin2, Zfpm2, Dchs1, Efna1, Gja5, Smad4, Lix1l, Sox4, Adamts19, Slit3, Ccn1, Twist1, Hey1,
Mdm2, Heyl, Mdm4

Identifier: GO:0003171
Synonyms: AV valve development
Parent terms: is a heart valve development
Child terms with annotated genes: mitral valve development (16); tricuspid valve development (8); atrioventricular valve morphogenesis (28)
